# advanced glycation end-product binding

Organism: Mus musculus
Source: Gene Ontology annotations
Aspect: molecular function
Evidence codes: IDA direct assay

Binding to advanced glycation end-product.

Genes annotated directly (1):
- Ager (advanced glycosylation end product-specific receptor): enables, IDA PMID:16503878

Identifier: GO:1904599
Parent terms: is a carbohydrate derivative binding
